transient neonatal diabetes mellitus 2
Homo sapiens, Alliance of Genome Resources disease annotations

A transient neonatal diabetes mellitus that has material basis in heterozygous mutation in the ABCC8 gene on chromosome 11p15.

Identifier: DOID:0061174
Synonyms: TNDM2
Parent terms: is a autosomal dominant disease; is a transient neonatal diabetes mellitus
Evidence codes: IAGP association of genotype and phenotype

Associated genes (1):
- ABCC8 (ATP binding cassette subfamily C member 8): implicated, IAGP
